EFNA2
Homo sapiens, Harmonizome dataset Pathway Commons Protein-Protein Interactions

ephrin-A2. This gene encodes a member of the ephrin family. The protein is composed of a signal sequence, a receptor-binding region, a spacer region, and a hydrophobic region. The EPH and EPH-related receptors comprise the largest subfamily of receptor protein-tyrosine kinases and have been implicated in mediating developmental events, particularly in the nervous system. Based on their structures and sequence relationships, ephrins are divided into the ephrin-A (EFNA) class, which are anchored to the membrane by a glycosylphosphatidylinositol linkage, and the ephrin-B (EFNB) class, which are transmembrane proteins. Posttranslational modifications determine whether this protein localizes to the nucleus or the cytoplasm. [provided by RefSeq, Jul 2008] (NCBI Entrez Gene Database, 1943)

Link: http://www.ncbi.nlm.nih.gov/gene/1943
Set type: interacting protein
Association: protein-protein associations from low-throughput or high-throughput protein-protein interaction data
Measurement: association by data aggregation

Genes (21):
- NGEF (neuronal guanine nucleotide exchange factor)
- ZHX1 (zinc fingers and homeoboxes 1)
- EPHA8 (EPH receptor A8)
- EPHA1 (EPH receptor A1)
- EPHA3 (EPH receptor A3)
- ADAM10 (ADAM metallopeptidase domain 10)
- VAV3 (vav guanine nucleotide exchange factor 3)
- EPHA7 (EPH receptor A7)
- RHOC (ras homolog family member C)
- EPHA5 (EPH receptor A5)
- CHN2 (chimerin 2)
- BAP1 (BRCA1 associated deubiquitinase 1)
- EPHA6 (EPH receptor A6)
- RUNX1 (RUNX family transcription factor 1)
- RHOA (ras homolog family member A)
- EPHA4 (EPH receptor A4)
- VAV2 (vav guanine nucleotide exchange factor 2)
- RHOB (ras homolog family member B)
- RAC1 (Rac family small GTPase 1)
- EPHA2 (EPH receptor A2)
- EPHA10 (EPH receptor A10)
